delta(3,5)-delta(2,4)-dienoyl-CoA isomerase activity
Dictyostelium discoideum, Gene Ontology annotations

Catalysis of the reaction: a (3E,5Z)-dienoyl-CoA = a (2E,4E)-(5,6-saturated)-dienoyl-CoA.

Identifier: GO:0051750
Synonyms: delta(3,5),delta(2,4)-dienoyl-coenzyme A isomerase activity; delta3,5-delta2,4-dienoyl-CoA isomerase activity
Parent terms: is a intramolecular oxidoreductase activity, transposing C=C bonds
Aspect: molecular function
Evidence codes: IBA biological aspect of ancestor; IEA electronic annotation; ISS sequence or structural similarity

Genes annotated directly (1):
- ech1 (Delta-Delta-dienoyl-CoA isomerase): enables, ISS; IBA; IEA
